Gene list: PMC9809065-13020 2022 Article 703.nxml--Up-regulation DEGs
Species: Homo sapiens
Database: Enrichr library Rummagene signatures
Study: PMC9809065
Set type: gene sets mined from supplementary tables of open-access papers
Resource: https://rummagene.com/

Labelled up (22):
AQP8, ARC, BEST2, CLDND2, CYB561D2, EPO, FGF8, GADD45G, HCRT, KLK14, MMP23B, NPC1L1, NPW, OR13J1, PHF24, PINX1, RELN, SBSN, SLC22A14, TNNI3, WFIKKN1, ZGLP1
